Therapeutic Target Database, literature-reported target

Drugs by highest clinical status
Investigative: PMID21742770C1 (inhibitor)

Function: Serine/threonine protein kinase which phosphorylates VIME. May play a specific role in the dynamic behavior of the intermediate filament cytoskeleton by phosphorylation of VIME. Not essential for the survival of KRAS-dependent AML cell lines.
EC number: EC 2.7.11.1
Class: Kinase
Synonyms: STK33
Gene: STK33
Target: Serine/threonine-protein kinase 33 (STK33)
